SRSF2 (serine and arginine rich splicing factor 2)
Homo sapiens, RegNetwork

Targets (17):
- GEMIN2 (gem nuclear organelle associated protein 2)
- CCNL2 (cyclin L2)
- SRSF11 (serine and arginine rich splicing factor 11)
- CDK12 (cyclin dependent kinase 12)
- UBQLN4 (ubiquilin 4)
- U2AF1 (U2 small nuclear RNA auxiliary factor 1)
- SNRNP70 (small nuclear ribonucleoprotein U1 subunit 70)
- ZRANB2 (zinc finger RANBP2-type containing 2)
- ZRSR2 (zinc finger CCCH-type, RNA binding motif and serine/arginine rich 2)
- YTHDC1 (YTH N6-methyladenosine RNA binding protein C1)
- PRCC (proline rich mitotic checkpoint control factor)
- FUS (FUS DNA/RNA binding protein)
- SCAF11 (SR-related CTD associated factor 11)
- CCNL1 (cyclin L1)
- ADAP1 (ArfGAP with dual PH domains 1)
- CIRSR (corepressor of RBPJ and splicing regulator)
- SREK1 (splicing regulatory glutamic acid and lysine rich protein 1)
